# tRNA metabolic process

Organism: Bos taurus
Source: Gene Ontology annotations
Aspect: biological process
Evidence codes: IBA biological aspect of ancestor; IEA electronic annotation

The chemical reactions and pathways involving tRNA, transfer RNA, a class of relatively small RNA molecules responsible for mediating the insertion of amino acids into the sequence of nascent polypeptide chains during protein synthesis. Transfer RNA is characterized by the presence of many unusual minor bases, the function of which has not been completely established.

Genes annotated directly (4):
- RARS2 (arginyl-tRNA synthetase 2, mitochondrial): involved in, IEA
- E1BF78: involved in, IBA
- DALRD3 (DALR anticodon binding domain containing 3): involved in, IEA
- DTD1 (D-aminoacyl-tRNA deacylase 1): involved in, IBA

Further genes annotated to more specific terms (169):
FARS2, POLR3A, EXOSC8, DDX1, HARS1, ELAC1, RPP38, Bos taurus (cattle) Nuclear RNase P (ENSBTAG00000044600.2), YRDC, CDKAL1, GTPBP3, GON7, AARS2, POP4, VARS1, ALKBH1, PRORSD1, DUS3L, HSD17B10, CARS1, RPP40, DTWD2, POP5, PUS3, MTO1,
TARBP1, TRMT10B, TARS2, DTD2, NSUN3, TRMT13, RPUSD4, NAT10, POP1, TRMT5, TRMU, SARS1, RARS1, LARS1, Bos taurus (cattle) Nuclear RNase P (ENSBTAG00000044427.2), KARS1, TRMT61A, TYW2, FARSB, EARS2, TYW1, TRMT1, RPP21, ADAT2, EXOSC2,
TSEN15, NARS1, HARS2, CTU1B, DARS1, OSGEP, RPP25L, POLR2L, A0A3Q1LYQ0, MARS1, TARS3, BCDIN3D, NSUN2, KTI12, SARS2, YARS2, TRMT61B, YARS1, TRMT10A, PARS2, PTCD1, PPARG, TYW5, THUMPD1, DARS2,
WARS2, ZCCHC7, MOCS3, TRDMT1, QRSL1, GATC, TYW3, POLR3D, THG1L, ELP3, RPP14, WARS1, AARS1, A0ABI0P2G1, TARS1, THUMPD2, MPST, SSB, QTRT2, PUS1, TRMT9B, DTWD1, METTL6, ALKBH8, ELP1,
ELP4, TRMT44, LAGE3, TSLIG1, PUS7, FARSA, IARS2, LRRC47, TRMT1L, TRUB2, DPH3, AARSD1, RPUSD1, CTU1, METTL2A, ELAC2, MARS2, QTRT1, IARS1, TRUB1, CARS2, RPP25, LARS2, DUS2, TRPT1,
CTU2, Bos taurus (cattle) Nuclear RNase P (ENSBTAG00000045394.3, ENSBTAG00000048405.2), FTSJ1, TRNT1, QNG1, WDR4, POP7, QARS1, TRMT6, ELP5, DUS1L, THUMPD3, Bos taurus (cattle) Nuclear RNase P (ENSBTAG00000063290.1), GATB, WDR6, METTL1, TSEN34, PUS10, OSGEPL1, EPRS1, TRMT10C, URM1, GARS1, ADAT1, PRORP,
EXOSC9, VARS2, MTFMT, EXOSC3, CDK5RAP1, TRIT1, RTRAF, CLP1, POLR2E, SEPSECS, ELP2, QTMAN, TSLIG2, POLR2F, Bos taurus (cattle) Nuclear RNase P (ENSBTAG00000044337.3), RPUSD2, RPP30, RTCB, ELP6

Identifier: GO:0006399
Synonyms: tRNA metabolism
Parent terms: is a RNA metabolic process
Child terms with annotated genes: tRNA processing (118); tRNA transcription (6); tRNA decay (7); tRNA aminoacylation (43); aminoacyl-tRNA metabolism involved in translational fidelity (12)
